Organism: Mus musculus (genes given as human orthologs)
Source: Harmonizome dataset MPO Gene-Phenotype Associations
Set type: phenotype
Association: gene-phenotype associations from phenotyping studies of knockout mice
Measurement: association by various assays depending on phenotype

Genes (8):
ARID3A BCL3 CD22 MTOR SYK HAX1 SPNS2 ATP11C

Gene list: decreased transitional stage t1 b cell number
reduced number of a type of transitional stage B cell that migrates from the bone marrow into the peripheral circulation, and finally to the spleen; this cell type has the phenotype surface IgM-positive, surface IgD-negative, CD21-negative, CD23-negative, and CD62L-negative (Mammalian Phenotype Ontology, MP_0009923)
Link: http://www.informatics.jax.org/searches/Phat.cgi?id=MP:0009923
